GO term: attachment of meiotic spindle microtubules to kinetochore
Species: Drosophila melanogaster
Database: Gene Ontology annotations
Description: The cellular process in which spindle microtubules become physically associated with the proteins making up the kinetochore complex in meiosis.
Identifier: GO:0051316
Synonyms: attachment of spindle microtubules to meiotic chromosome
Parent terms: is a attachment of spindle microtubules to kinetochore; is a meiotic cell cycle process; part of meiotic metaphase chromosome alignment
Child terms with annotated genes: spindle attachment to meiosis I kinetochore (1)
Aspect: biological process
Evidence codes: IMP mutant phenotype

Genes annotated directly (1):
- gammaTub37C (gamma-Tubulin at 37C): involved in, IMP PMID:21852952

Further genes annotated to more specific terms (1):
- ssp2 (short spindle 2)
